# NAC020 binding targets

Organism: Arabidopsis thaliana
Source: Plant Cistrome DAP-seq (O'Malley et al. 2016)
Assay: DAP-seq on native, methylated leaf genomic DNA
Peaks: 7906
Target rule: peak summit from 1,000 bp upstream to 200 bp downstream of the gene start

Genes with a peak near their start (2399):
3BETAHSD/D1, A7, AAC3, AAE15, AARE, AATP1, ABAP1, ABC4, ABCA11, ABCA12, ABCA3, ABCA6, ABCA7, ABCA8, ABCB17, ABCB3, ABCC10, ABCC7, ABCG35, ABCG5, ABCI16, ABCI9, ABO6, ACHT3, ACR8,
ACS2, ACS8, ACYB-2, AGC1.5, AGL101, AGL103, AGL50, AGL51, AGL56, AGL8, AGL83, AGL86, AGL89, AGL97, AGP13, AHL1, AIG1, AIP3, AIRP1, AIRP2, AKR4C8, AL2, AL3, AL7, ALA2,
ALDH3H1, ALS3, ANAC087, ANNAT4, ANX2, AO1, AOX1B, AOX1C, AOX2, APC1, APG5, APK2A, APX3, APX5, APX6, ARA7, ARAC5, ARFA1D, ARI10, ARI12, ARI13, ARI16, ARI9, ARO1, ARP2,
ARPC3, ARV1, ASAT1, ASL1, ASN3, AT1G01170, AT1G01180, AT1G01390, AT1G01453, AT1G01630, AT1G01890, AT1G02540, AT1G02550, AT1G02570, AT1G02670, AT1G03230, AT1G03440, AT1G03510, AT1G03660, AT1G03670, AT1G03740, AT1G03960, AT1G03990, AT1G04340, AT1G04380,
AT1G04800, AT1G04810, AT1G04910, AT1G05240, AT1G05270, AT1G05510, AT1G05562, AT1G05670, AT1G05990, AT1G06148, AT1G06265, AT1G06645, AT1G06923, AT1G07030, AT1G07120, AT1G07190, AT1G07450, AT1G07460, AT1G07500, AT1G07550, AT1G07560, AT1G07615, AT1G08040, AT1G08125, AT1G08340,
AT1G08790, AT1G09170, AT1G09400, AT1G09410, AT1G09580, AT1G09880, AT1G10050, AT1G10090, AT1G10340, AT1G10530, AT1G10800, AT1G10810, AT1G11240, AT1G11510, AT1G11520, AT1G11684, AT1G11800, AT1G11850, AT1G11860, AT1G12460, AT1G12850, AT1G12855, AT1G12960, AT1G13160, AT1G13200,
AT1G13370, AT1G13480, AT1G13485, AT1G13520, AT1G13640, AT1G13750, AT1G13755, AT1G13920, AT1G13940, AT1G14270, AT1G14310, AT1G14940, AT1G15450, AT1G15860, AT1G15920, AT1G16000, AT1G16225, AT1G16560, AT1G16680, AT1G16770, AT1G16858, AT1G16860, AT1G16905, AT1G17160, AT1G17430,
AT1G17620, AT1G17910, AT1G18382, AT1G18470, AT1G18486, AT1G18490, AT1G18960, AT1G19020, AT1G19110, AT1G19310, AT1G19320, AT1G19390, AT1G19410, AT1G19690, AT1G20100, AT1G20110, AT1G20120, AT1G20240, AT1G20520, AT1G20750, AT1G20760, AT1G20800, AT1G20920, AT1G21140, AT1G21340,
AT1G21350, AT1G21470, AT1G21480, AT1G21528, AT1G21529, AT1G21790, AT1G21990, AT1G22080, AT1G22290, AT1G22660, AT1G23000, AT1G23040, AT1G23240, AT1G23250, AT1G23510, AT1G23520, AT1G23530, AT1G23560, AT1G23710, AT1G23810, AT1G23830, AT1G24062, AT1G24210, AT1G24220, AT1G24250,
AT1G24267, AT1G24420, AT1G24430, AT1G24530, AT1G24580, AT1G25260, AT1G26200, AT1G26320, AT1G26380, AT1G26390, AT1G26400, AT1G26410, AT1G26420, AT1G26430, AT1G26650, AT1G26720, AT1G26730, AT1G26800, AT1G26970, AT1G27000, AT1G27050, AT1G27260, AT1G27270, AT1G27700, AT1G27990,
AT1G28000, AT1G28040, AT1G28590, AT1G28610, AT1G28650, AT1G28700, AT1G28860, AT1G28870, AT1G28880, AT1G28930, AT1G28940, AT1G29020, AT1G29025, AT1G29100, AT1G29200, AT1G29210, AT1G29465, AT1G29520, AT1G29570, AT1G29580, AT1G29640, AT1G29720, AT1G29760, AT1G30350, AT1G30660,
AT1G30670, AT1G30755, AT1G30757, AT1G30830, AT1G30910, AT1G31370, AT1G31390, AT1G31550, AT1G31720, AT1G32140, AT1G32160, AT1G32190, AT1G32250, AT1G32470, AT1G32860, AT1G32910, AT1G32920, AT1G33010, AT1G33030, AT1G33290, AT1G33470, AT1G33530, AT1G33670, AT1G33710, AT1G33890,
AT1G33925, AT1G34050, AT1G34420, AT1G34490, AT1G34520, AT1G34575, AT1G35330, AT1G35350, AT1G35420, AT1G42980, AT1G43010, AT1G43600, AT1G43610, AT1G43630, AT1G44080, AT1G44180, AT1G45688, AT1G46840, AT1G46984, AT1G47280, AT1G47390, AT1G47680, AT1G47885, AT1G48190, AT1G48195,
AT1G48400, AT1G48510, AT1G48610, AT1G48953, AT1G48960, AT1G48970, AT1G49032, AT1G49110, AT1G49250, AT1G49280, AT1G49350, AT1G49390, AT1G49560, AT1G49800, AT1G49870, AT1G49900, AT1G50070, AT1G50080, AT1G50100, AT1G50220, AT1G50470, AT1G50575, AT1G50580, AT1G50680, AT1G50690,
AT1G50870, AT1G50890, AT1G50930, AT1G51120, AT1G51130, AT1G51840, AT1G51900, AT1G51970, AT1G52110, AT1G52220, AT1G52450, AT1G52490, AT1G52550, AT1G52780, AT1G52820, AT1G53023, AT1G53070, AT1G53180, AT1G53200, AT1G53550, AT1G53640, AT1G53660, AT1G53705, AT1G53815, AT1G53820,
AT1G53930, AT1G54220, AT1G54230, AT1G54680, AT1G55210, AT1G55240, AT1G55450, AT1G55460, AT1G55615, AT1G55680, AT1G55690, AT1G55760, AT1G55830, AT1G56045, AT1G56400, AT1G57565, AT1G57630, AT1G57690, AT1G57720, AT1G58037, AT1G58120, AT1G58122, AT1G58170, AT1G58245, AT1G59453,
AT1G59725, AT1G60380, AT1G60505, AT1G60750, AT1G61270, AT1G61360, AT1G61470, AT1G61610, AT1G61640, AT1G61760, AT1G61880, AT1G62130, AT1G62170, AT1G62320, AT1G62520, AT1G62680, AT1G62690, AT1G62981, AT1G63010, AT1G63100, AT1G63510, AT1G63520, AT1G63530, AT1G63535, AT1G63560,
AT1G63950, AT1G64010, AT1G64020, AT1G64107, AT1G64320, AT1G64330, AT1G64563, AT1G64620, AT1G64625, AT1G64680, AT1G64800, AT1G64910, AT1G65130, AT1G65140, AT1G65150, AT1G65160, AT1G65170, AT1G65710, AT1G65830, AT1G66130, AT1G66510, AT1G66660, AT1G66900, AT1G66920, AT1G66940,
AT1G67000, AT1G67020, AT1G67238, AT1G67520, AT1G67855, AT1G67856, AT1G68526, AT1G68850, AT1G69480, AT1G69572, AT1G69630, AT1G69790, AT1G69860, AT1G69990, AT1G70030, AT1G70110, AT1G70120, AT1G70250, AT1G70380, AT1G70550, AT1G70630, AT1G70880, AT1G71140, AT1G71280, AT1G71290,
AT1G71370, AT1G71780, AT1G71940, AT1G72130, AT1G72290, AT1G72420, AT1G72460, AT1G72620, AT1G72645, AT1G72690, AT1G72760, AT1G72800, AT1G73040, AT1G73340, AT1G73480, AT1G73602, AT1G73875, AT1G74360, AT1G74410, AT1G74820, AT1G74830, AT1G74870, AT1G74875, AT1G74910, AT1G75090,
AT1G75290, AT1G75600, AT1G75720, AT1G75860, AT1G75870, AT1G76200, AT1G76370, AT1G76460, AT1G76630, AT1G76770, AT1G76780, AT1G76892, AT1G77480, AT1G77730, AT1G77750, AT1G77770, AT1G77932, AT1G78190, AT1G78520, AT1G78620, AT1G78720, AT1G78820, AT1G78880, AT1G78882, AT1G78890,
AT1G78940, AT1G78990, AT1G79150, AT1G79190, AT1G79480, AT1G79640, AT1G80150, AT1G80230, AT1G80245, AT1G80320, AT2G01023, AT2G01300, AT2G01480, AT2G01560, AT2G01870, AT2G01913, AT2G01920, AT2G02410, AT2G02660, AT2G02720, AT2G02890, AT2G02900, AT2G02970, AT2G03250, AT2G03460,
AT2G03565, AT2G03610, AT2G05060, AT2G05320, AT2G05330, AT2G05360, AT2G05420, AT2G05430, AT2G05600, AT2G06908, AT2G07213, AT2G08986, AT2G11778, AT2G12475, AT2G12646, AT2G14110, AT2G14500, AT2G15128, AT2G15130, AT2G15300, AT2G15325, AT2G15640, AT2G15670, AT2G15740, AT2G15880,
AT2G16300, AT2G16810, AT2G17670, AT2G17710, AT2G17740, AT2G17760, AT2G18190, AT2G18193, AT2G18330, AT2G18370, AT2G18720, AT2G18721, AT2G18860, AT2G19000, AT2G19080, AT2G19290, AT2G19310, AT2G19410, AT2G19890, AT2G19920, AT2G20030, AT2G20360, AT2G20590, AT2G20720, AT2G20760,
AT2G20805, AT2G20970, AT2G21220, AT2G21360, AT2G21480, AT2G21760, AT2G21780, AT2G21980, AT2G22200, AT2G22201, AT2G22650, AT2G22660, AT2G23060, AT2G23270, AT2G23390, AT2G23400, AT2G23690, AT2G23834, AT2G24310, AT2G24370, AT2G24380, AT2G24390, AT2G24545, AT2G25360, AT2G25500,
AT2G25510, AT2G25970, AT2G26100, AT2G26440, AT2G26490, AT2G26850, AT2G27228, AT2G27410, AT2G27505, AT2G27670, AT2G28570, AT2G28660, AT2G28960, AT2G28970, AT2G29020, AT2G29040, AT2G29220, AT2G29250, AT2G29300, AT2G29360, AT2G29452, AT2G29780, AT2G29790, AT2G29800, AT2G29820,
AT2G29870, AT2G29930, AT2G30505, AT2G30550, AT2G30942, AT2G31345, AT2G31410, AT2G31725, AT2G31862, AT2G32050, AT2G32070, AT2G32130, AT2G32320, AT2G32470, AT2G32500, AT2G32600, AT2G32820, AT2G33090, AT2G33190, AT2G33300, AT2G33710, AT2G33855, AT2G34010, AT2G34030, AT2G34170,
AT2G34355, AT2G34380, AT2G34540, AT2G34820, AT2G34890, AT2G35420, AT2G35430, AT2G35470, AT2G35480, AT2G35605, AT2G35900, AT2G35945, AT2G36355, AT2G36540, AT2G36600, AT2G37150, AT2G37160, AT2G37470, AT2G37660, AT2G37800, AT2G38100, AT2G38150, AT2G38350, AT2G38410, AT2G38420,
AT2G38570, AT2G38790, AT2G39020, AT2G39855, AT2G39920, AT2G40230, AT2G40450, AT2G40910, AT2G41150, AT2G41415, AT2G41445, AT2G41473, AT2G41480, AT2G41600, AT2G41610, AT2G41770, AT2G41780, AT2G41950, AT2G42180, AT2G42190, AT2G42300, AT2G42360, AT2G42450, AT2G42470, AT2G42480,
AT2G42485, AT2G42520, AT2G42670, AT2G42910, AT2G43240, AT2G43250, AT2G43340, AT2G43700, AT2G43730, AT2G43930, AT2G43960, AT2G44090, AT2G44360, AT2G44390, AT2G44400, AT2G44760, AT2G44930, AT2G44940, AT2G45040, AT2G45406, AT2G45750, AT2G45910, AT2G46170, AT2G46308, AT2G46490,
AT2G47370, AT2G47380, AT2G47560, AT2G47880, AT2G48075, AT3G01030, AT3G01085, AT3G01190, AT3G01202, AT3G01313, AT3G01316, AT3G01322, AT3G01324, AT3G01430, AT3G01450, AT3G01513, AT3G01620, AT3G02100, AT3G02590, AT3G02650, AT3G02670, AT3G02740, AT3G03405, AT3G03510, AT3G03847,
AT3G03852, AT3G04050, AT3G04150, AT3G04200, AT3G04330, AT3G04545, AT3G04550, AT3G04590, AT3G04600, AT3G04660, AT3G05060, AT3G05150, AT3G05160, AT3G05327, AT3G05350, AT3G05620, AT3G05625, AT3G05741, AT3G05746, AT3G05905, AT3G05950, AT3G06220, AT3G06460, AT3G06640, AT3G06880,
AT3G06890, AT3G07070, AT3G07115, AT3G07570, AT3G07820, AT3G07830, AT3G08520, AT3G08670, AT3G09320, AT3G09540, AT3G09550, AT3G10320, AT3G10430, AT3G10440, AT3G10460, AT3G10580, AT3G10585, AT3G10590, AT3G10680, AT3G10986, AT3G11280, AT3G11285, AT3G11350, AT3G11380, AT3G11385,
AT3G11405, AT3G11415, AT3G11560, AT3G11600, AT3G11770, AT3G12190, AT3G12420, AT3G12540, AT3G12775, AT3G12850, AT3G12860, AT3G13010, AT3G13230, AT3G13403, AT3G13404, AT3G13432, AT3G13433, AT3G13500, AT3G13600, AT3G13680, AT3G13800, AT3G13845, AT3G14510, AT3G14520, AT3G14855,
AT3G15040, AT3G15111, AT3G15290, AT3G15770, AT3G15960, AT3G16350, AT3G16510, AT3G16851, AT3G16880, AT3G16930, AT3G17265, AT3G17530, AT3G17845, AT3G18120, AT3G18170, AT3G18180, AT3G18670, AT3G18680, AT3G19230, AT3G19235, AT3G19240, AT3G19320, AT3G19330, AT3G19508, AT3G19615,
AT3G19790, AT3G20200, AT3G20220, AT3G20510, AT3G20680, AT3G20710, AT3G20720, AT3G20850, AT3G20966, AT3G20978, AT3G21120, AT3G21130, AT3G21310, AT3G21338, AT3G21570, AT3G21590, AT3G21660, AT3G21680, AT3G21781, AT3G21790, AT3G22030, AT3G22440, AT3G22720, AT3G22770, AT3G23175,
AT3G23255, AT3G23350, AT3G23760, AT3G23770, AT3G24210, AT3G24250, AT3G24255, AT3G24260, AT3G24450, AT3G24570, AT3G24580, AT3G24710, AT3G25550, AT3G25577, AT3G25580, AT3G25590, AT3G25597, AT3G25960, AT3G26140, AT3G26460, AT3G26580, AT3G26880, AT3G26910, AT3G26990, AT3G27030,
AT3G27090, AT3G27630, AT3G27640, AT3G27860, AT3G27865, AT3G28510, AT3G28570, AT3G28610, AT3G28790, AT3G29300, AT3G29340, AT3G30705, AT3G30805, AT3G31068, AT3G42180, AT3G43250, AT3G43580, AT3G43623, AT3G43750, AT3G43850, AT3G44006, AT3G44100, AT3G44400, AT3G44620, AT3G44755,
AT3G44760, AT3G44780, AT3G45040, AT3G45220, AT3G45310, AT3G45320, AT3G45330, AT3G45390, AT3G45500, AT3G45510, AT3G45540, AT3G45670, AT3G45680, AT3G45710, AT3G45760, AT3G45965, AT3G46050, AT3G46260, AT3G46668, AT3G46690, AT3G46800, AT3G46870, AT3G46890, AT3G46901, AT3G46920,
AT3G46930, AT3G47080, AT3G47180, AT3G47540, AT3G47660, AT3G48020, AT3G48210, AT3G48275, AT3G48390, AT3G48450, AT3G48510, AT3G48790, AT3G49051, AT3G49305, AT3G49350, AT3G49440, AT3G49725, AT3G49970, AT3G50270, AT3G50290, AT3G50400, AT3G50674, AT3G50751, AT3G50835, AT3G50910,
AT3G50990, AT3G51090, AT3G51220, AT3G51320, AT3G51325, AT3G51360, AT3G51390, AT3G51632, AT3G51670, AT3G51720, AT3G52285, AT3G52320, AT3G52330, AT3G52345, AT3G52350, AT3G52830, AT3G53040, AT3G53294, AT3G53320, AT3G53490, AT3G53550, AT3G53810, AT3G53940, AT3G53980, AT3G54000,
AT3G54130, AT3G54290, AT3G54410, AT3G55190, AT3G55550, AT3G55650, AT3G55890, AT3G55920, AT3G56050, AT3G56230, AT3G56350, AT3G56360, AT3G56410, AT3G56510, AT3G56580, AT3G56760, AT3G57020, AT3G57250, AT3G57460, AT3G57540, AT3G57680, AT3G57720, AT3G57790, AT3G57800, AT3G57850,
AT3G57950, AT3G57960, AT3G58020, AT3G58030, AT3G58210, AT3G58220, AT3G58250, AT3G58330, AT3G58360, AT3G58400, AT3G58420, AT3G58820, AT3G58877, AT3G59110, AT3G59170, AT3G59240, AT3G59250, AT3G59260, AT3G59270, AT3G59840, AT3G60050, AT3G60070, AT3G60075, AT3G60080, AT3G60090,
AT3G60110, AT3G60328, AT3G60340, AT3G60420, AT3G60560, AT3G60960, AT3G60966, AT3G61035, AT3G61290, AT3G61300, AT3G61720, AT3G61950, AT3G62850, AT3G63003, AT3G63006, AT3G63290, AT3G63320, AT3G63360, AT4G00200, AT4G00560, AT4G00600, AT4G00780, AT4G00893, AT4G00920, AT4G01030,
AT4G01130, AT4G01535, AT4G01640, AT4G01760, AT4G01810, AT4G02230, AT4G02760, AT4G02870, AT4G03200, AT4G03285, AT4G03290, AT4G03370, AT4G03630, AT4G04090, AT4G04404, AT4G04690, AT4G04980, AT4G05240, AT4G05260, AT4G05265, AT4G05270, AT4G05310, AT4G05380, AT4G05430, AT4G05494,
AT4G05540, AT4G07670, AT4G08280, AT4G08351, AT4G08360, AT4G08450, AT4G08640, AT4G08730, AT4G08740, AT4G08895, AT4G09100, AT4G09120, AT4G09130, AT4G09300, AT4G09440, AT4G09690, AT4G09940, AT4G09970, AT4G10010, AT4G10290, AT4G10360, AT4G10430, AT4G10507, AT4G10596, AT4G10820,
AT4G10955, AT4G11580, AT4G11590, AT4G11680, AT4G11690, AT4G11700, AT4G11770, AT4G11910, AT4G11970, AT4G12065, AT4G12190, AT4G12940, AT4G13100, AT4G13220, AT4G13500, AT4G13505, AT4G13530, AT4G13680, AT4G13820, AT4G13840, AT4G13918, AT4G14225, AT4G14530, AT4G14615, AT4G14990,
AT4G15040, AT4G15050, AT4G15810, AT4G15820, AT4G16030, AT4G16050, AT4G16230, AT4G16355, AT4G16720, AT4G16745, AT4G16920, AT4G16930, AT4G17210, AT4G17260, AT4G17713, AT4G17780, AT4G17990, AT4G18080, AT4G18100, AT4G18180, AT4G18490, AT4G18920, AT4G19360, AT4G19580, AT4G19770,
AT4G19820, AT4G20095, AT4G20100, AT4G20250, AT4G20330, AT4G20340, AT4G21250, AT4G21260, AT4G21630, AT4G21700, AT4G21770, AT4G21780, AT4G22265, AT4G22305, AT4G22310, AT4G22470, AT4G22560, AT4G22754, AT4G22758, AT4G22940, AT4G22960, AT4G23330, AT4G23510, AT4G23580, AT4G24170,
AT4G24290, AT4G24300, AT4G24310, AT4G24440, AT4G25070, AT4G25090, AT4G25580, AT4G26055, AT4G26350, AT4G26370, AT4G26375, AT4G26380, AT4G26385, AT4G26390, AT4G26582, AT4G26830, AT4G27570, AT4G27595, AT4G27660, AT4G27900, AT4G28150, AT4G28160, AT4G28200, AT4G28330, AT4G28430,
AT4G28460, AT4G29030, AT4G29710, AT4G29905, AT4G29970, AT4G30030, AT4G30040, AT4G30050, AT4G30240, AT4G30310, AT4G30650, AT4G30790, AT4G30872, AT4G30910, AT4G31010, AT4G31070, AT4G31170, AT4G31330, AT4G31460, AT4G31615, AT4G31620, AT4G31960, AT4G32440, AT4G32510, AT4G32785,
AT4G32790, AT4G33150, AT4G33170, AT4G33280, AT4G33660, AT4G33666, AT4G33840, AT4G33860, AT4G33970, AT4G33980, AT4G34220, AT4G34330, AT4G34930, AT4G35030, AT4G35510, AT4G35655, AT4G35670, AT4G36420, AT4G36560, AT4G36610, AT4G36790, AT4G37030, AT4G37170, AT4G37175, AT4G37409,
AT4G37420, AT4G37510, AT4G37710, AT4G37860, AT4G38540, AT4G38552, AT4G38560, AT4G38870, AT4G39020, AT4G39110, AT4G39290, AT4G39300, AT4G39345, AT4G39530, AT4G39670, AT4G39810, AT4G40085, AT5G01070, AT5G01150, AT5G01215, AT5G01320, AT5G01734, AT5G01740, AT5G01880, AT5G01881,
AT5G01980, AT5G02170, AT5G02180, AT5G02385, AT5G02460, AT5G02570, AT5G03450, AT5G03452, AT5G03480, AT5G03490, AT5G03580, AT5G03590, AT5G03668, AT5G03810, AT5G03820, AT5G03830, AT5G03930, AT5G04000, AT5G04267, AT5G05230, AT5G05750, AT5G05880, AT5G05900, AT5G05910, AT5G06790,
AT5G06970, AT5G06980, AT5G07090, AT5G07135, AT5G07600, AT5G07610, AT5G07820, AT5G08250, AT5G09560, AT5G09770, AT5G09850, AT5G10210, AT5G10530, AT5G10620, AT5G10660, AT5G10730, AT5G10770, AT5G11325, AT5G11820, AT5G11830, AT5G11840, AT5G11990, AT5G12100, AT5G12300, AT5G13140,
AT5G13340, AT5G13350, AT5G13380, AT5G13810, AT5G13940, AT5G14011, AT5G14602, AT5G14690, AT5G14890, AT5G14990, AT5G14995, AT5G15000, AT5G15110, AT5G15570, AT5G16090, AT5G16360, AT5G16420, AT5G16453, AT5G16920, AT5G17130, AT5G17830, AT5G17980, AT5G18030, AT5G18090, AT5G18160,
AT5G18420, AT5G18540, AT5G18850, AT5G18910, AT5G18920, AT5G18970, AT5G19473, AT5G19850, AT5G20060, AT5G20440, AT5G20885, AT5G21080, AT5G21105, AT5G22190, AT5G22545, AT5G22850, AT5G23390, AT5G24000, AT5G24010, AT5G24040, AT5G24080, AT5G24390, AT5G24570, AT5G24879, AT5G24880,
AT5G24940, AT5G25102, AT5G25320, AT5G25330, AT5G25340, AT5G25420, AT5G25430, AT5G25470, AT5G25560, AT5G25840, AT5G25930, AT5G26100, AT5G26114, AT5G26130, AT5G26300, AT5G26330, AT5G27010, AT5G27220, AT5G27230, AT5G27945, AT5G28320, AT5G33370, AT5G33421, AT5G35370, AT5G35375,
AT5G35610, AT5G35631, AT5G35640, AT5G35660, AT5G35950, AT5G36190, AT5G36260, AT5G37050, AT5G37140, AT5G37160, AT5G37200, AT5G37210, AT5G37220, AT5G37320, AT5G38250, AT5G38270, AT5G38386, AT5G38390, AT5G38396, AT5G38490, AT5G38570, AT5G38610, AT5G38850, AT5G38940, AT5G39230,
AT5G39390, AT5G39460, AT5G39480, AT5G39910, AT5G39940, AT5G40040, AT5G40470, AT5G40690, AT5G40880, AT5G41740, AT5G41761, AT5G41765, AT5G41774, AT5G41780, AT5G42010, AT5G42050, AT5G42053, AT5G42203, AT5G42490, AT5G42850, AT5G42895, AT5G43390, AT5G43400, AT5G43450, AT5G43455,
AT5G43460, AT5G43520, AT5G43560, AT5G43830, AT5G44300, AT5G44345, AT5G44375, AT5G44390, AT5G44400, AT5G44550, AT5G44562, AT5G44960, AT5G45360, AT5G46105, AT5G46270, AT5G46460, AT5G46490, AT5G46510, AT5G46530, AT5G46640, AT5G47440, AT5G48510, AT5G48680, AT5G48690, AT5G48710,
AT5G48730, AT5G49280, AT5G49320, AT5G49350, AT5G49640, AT5G49900, AT5G50230, AT5G51110, AT5G51260, AT5G51360, AT5G51530, AT5G51540, AT5G52270, AT5G52330, AT5G52420, AT5G52480, AT5G52490, AT5G52780, AT5G52880, AT5G52965, AT5G53490, AT5G53592, AT5G53635, AT5G53680, AT5G53700,
AT5G53770, AT5G53960, AT5G54010, AT5G54062, AT5G54130, AT5G54365, AT5G54370, AT5G54375, AT5G54930, AT5G54940, AT5G55055, AT5G55060, AT5G55150, AT5G55350, AT5G55450, AT5G55840, AT5G55980, AT5G56400, AT5G56452, AT5G56520, AT5G56560, AT5G56690, AT5G56790, AT5G56820, AT5G56980,
AT5G57070, AT5G57080, AT5G57345, AT5G57510, AT5G57730, AT5G57760, AT5G57820, AT5G57960, AT5G57970, AT5G58412, AT5G59050, AT5G59055, AT5G59540, AT5G60000, AT5G60060, AT5G60070, AT5G60080, AT5G60310, AT5G60520, AT5G60730, AT5G61090, AT5G61110, AT5G61340, AT5G61360, AT5G61390,
AT5G61400, AT5G61510, AT5G61890, AT5G62150, AT5G62440, AT5G62460, AT5G62840, AT5G62865, AT5G62970, AT5G63690, AT5G64110, AT5G64190, AT5G64220, AT5G64230, AT5G64450, AT5G64500, AT5G64780, AT5G65030, AT5G65130, AT5G65305, AT5G66070, AT5G66150, AT5G67200, AT5G67385, AT5G67410,
AT5G67540, AT5G67640, ATBRXL2, ATCHX5, ATG2, ATL1F, ATL4H, ATL63, ATLIG4, ATPXG2, BAG2, BAM5, BAM6, BAP2, BAS, BASL, BAT1, BCAT-1, BCAT-2, BCS1, BG3, BGAL15, BGAL8, BGAL9, BGLU10,
BGLU46, BGLU5, BHLH100, BHLH101, BHLH32, BIP3, BIR6, BLH11, BLH3, BLH5, BOR5, BPS3, BRH1, BRL3, BRXL1, BSK3, BT1, BUB3.1, BUB3.2, bZIP42, BZIP49, bZIP68, bZIP75, C/VIF1, C2,
CA2, CAD1, CAF2, CAL, CAM3, CAO, CAP1, CARA, CASP5, CAT4, CAT9, CAX1, CAX6, CB5-C, CBF4, CBL3, CBL7, CBSX3, CCD8, CCL, CCP1, CDC20.4, CDC20.5, CDC25, CDG1,
CDKC;1, CEL5, CEN2, CER7, CESA4, CESA9, CFM3A, CHI, ChiC, CHLM, chr31, CHX14, CHX16, CHX3, CID13, CIP4, CIPK13, CIPK17, CIPK19, CKS, CLE1, CLE10, CLE16, CLE9, CLL1,
CNGC11, CNGC15, CNGC16, CNGC7, COBL10, COBL11, cpHsc70-2, CPK14, CPK16, CPK17, CPK20, CPK25, CPK26, CPK29, CPK5, CPL2, CPT, cPT5, cPT9, CRD1, CRF5, CRF6, CRF8, CRK12, CRK13,
CRK16, CRK30, CRK36, CRK8, CRL, CRR28, CRR41, CRY2, CSLB01, CSLB02, CSLG1, CTL2, CXIP1, CYC1BAT, CYCA3;3, CYCD1;1, CYCD7;1, CYL1, CYP702A3, CYP704B1, CYP706A3, CYP706A7, CYP709B2, CYP710A1, CYP710A3,
CYP718, CYP71B34, CYP71B38, CYP71B9, CYP76C2, CYP76C4, CYP76G1, CYP86C1, CYP86C2, CYP86C3, CYP86C4, CYP88A3, CYP94B3, CYP96A1, CYP96A11, CYP96A14P, CYP96A2, CYP96A5, CYP96A8, DAA1, DAR2, DAZ2, DBE1, DBR1, DCAF1,
DCL4, DEG3, DES-1-LIKE, DG1, DGAT3, DGK1, DGS1, DJ1A, DLAH, DMP7, DOR, DOX1, DPD1, DPE1, DREB19, DRH1, DRL1, DRP4A, DRT112, DUO3, E13L3, EBS3, EC1.2, EC1.3, EDA1,
EDA36, EIF4A-2, EIR1, ELF3, EM1, EMB1270, emb1473, EMB2217, EMB2271, emb2394, EMB2423, emb2731, EMB2758, EMB3006, EMB3123, EMF1, ENDO5, ENO1, ENODL20, ENODL4, ENODL9, EPR1, ERF2, ERL1, ERL2,
ERO1, ESL1, ESP, EXO70D1, EXO70H1, EXPA10, EXPA16, EXPA8, FAB1B, FACT, FAD5, FAP3, FBW2, FDM3, FH3, FHY1, FIP2, FKBP13, FLS2, FLS5, FRA1, FRS12, ftsh10, FUT11, FY,
FZR3, G18F, G3Pp2, GAD5, GALS2, GAMMA-VPE, GATA19, GATA23, GATB, GAUT14, GAUT2, GCL2, GER1, GEX1, GFAT, GGP3, GGPS2, GH9B16, GL2, GLN1;4, GLP4, GLR2.4, GLR3.4, GLTP1, GLYI8,
GME, GNA1, GNL1, GolS4, GPAT2, GPAT5, GRF8, GRH1, GRP2B, GRP5, GSL09, GSNAP, GSTF12, GSTF4, GSTF7, GSTU14, GSTU2, GSTU25, GSTU7, GTE3, GUT15, HA4, HA8, HAC2, HAI1,
HAM3, HB16, HB2, HBT, HCD1, HCF173, HDA2, HDG4, HDG7, HDH, HEMA2, HEMA3, HEMB1, hemf2, HGO, HIPL2, HIR1, HIR2, HLS1, HMA2, HMA5, HMGB1, HO4, HOG1, HOL2,
HOL3, HOS3-1, HR4, HSBP, HT1, HVA22J, IAA10, IAA18, IAA29, IAA31, IAA33, ICK1, IDA, IDH-IV, ILL5, ILR2, INP1, IPT2, IQD13, IQD20, IQD3, Iqd4, IQD5, IRX3, ISA1,
J20, JAC1, JAL31, JP630, KAC2, KLCR1, KPL, KT1, LAC17, LAC5, LAC7, LAG13, LCR2, LCR38, LCR43, LCR50, LCR54, LCR60, LCR76, LEA3, LHW, LigB, LIN2, LOG5, LPLAT2,
LPPbeta, LpxD1, LpxD2, LRX1, LSF1, LTL1, LUL2, MAP1B, MAP2B, MAP65-2, MAP65-8, MAP65-9, MBD4, MBD9, MBF1A, MC5, MC6, MEB1, MEE48, MEE69, MEF18, MEF22, MES10, MGD1, MGP4,
MIF3, MIOX2, MIR156h, MIR164a, MIR167c, MIR416, MIR822, MIR842, MIR846, MIR847, MIR864, MKK8, ML3, MLO13, MLO14, MLP168, MMH-1, MOL1, MOP10, MOS6, MPK1, MPK20, MRH6, MS2, MYB105,
MYB119, MYB120, MYB16, MYB26, MYB31, MYB45, MYB46, MYB49, MYB85, MYB88, MYC3, NAC006, NAC010, NAC023, NAC024, NAC042, NAC048, NAC050, NAC052, NAC053, NAC073, NAC074, NAC083, NAC095, NACA5,
NAKR3, NAP1;4, NAP7, NAT7, NBP35, NDB1, NDB3, NDP1, Nek7, NF-YB3, NF-YB5, NF-YB8, NFD4, NFS1, NFU4, NHL25, NIC2, NIC3, NIK1, NIP1;2, NMT1, NRAMP6, NRPD1A, NSP3, NTL,
NUDT11, OBP4, OFP17, OFP3, OFP4, OPT5, OTP86, OVA5, p24beta2, PAB1, PAB6, PANC, PAP1, PAP17, PAP22, PAP28, PARC6, PCAP1, PDE247, PDE337, PDK1, PDLP7, PDLP8, PEN1, PER64,
PERK11, PERK14, PERK5, PEX11D, PG1, PHB4, PHB5, PHB7, PHE1, PHOT1, PHT1;5, PHV, PI, PIF7, PIMT1, PIMT2, PIPK11, PIRL3, PKS1, PKS2, PKT4, PLA2-GAMMA, PLDEPSILON, PLDGAMMA3, PLIM2b,
PLL5, PLSP1, PMT1, POP2, PPa3, PPa5, PPD5, PPH, PPR336, PQL3, PR1, PRA1.B4, PRA7, PRA8, PREP1, PRK, PRK5, PRMT10, PRN, ProT3, PRPL11, PSAH2, PSB28, PSD2, PSF2,
PTAC16, PTEN1, PTR5, PUB15, PUM22, PUP6, PUR7, PUT1, PYD4, QUA1, RAB28, RABB1a, RALFL19, RALFL20, RALFL5, RAP2.4, RBCS2B, RBL4, RBOHB, RD19, RDUF1, REM22, RFC1, RFL1, RGP3,
RGTA2, RHS14, RHS19, RIC5, RKD2, RKD4, RLM1, RLP20, RLP30, RLP36, RLP47, RLP50, RLP55, RLP7, RMR1, ROPGAP3, ROPGEF10, ROPGEF8, ROPGEF9, RPB5E, RPL24A, RPN12b, RPS17, RPT5A, RR16,
RR17, RR18, RR20, RRP41, RTFL11, RTFL9, RTM2, RTM3, RUG3, SAG21, SAL2, SAMBA, SAUR20, SAUR26, SBTI1.1, SCE1, SCP2, SCPL15, scpl28, SCPL7, SCRL23, SCRL27, SDH1-2, SEC15A, SERAT2;1,
SGR2, SHH1, SHOT1, SHT, SIP1, SIP4, SIS3, SK10, SK13, SK21, SK42, SKIP3, SKIP5, sks10, sks14, SLAH1, SLK2, SMAP2, SmD3, SNC1, SNL1, SNL5, SP1L5, SPL5, SPP2,
SPPL2, SPPL5, SPT, SQS2, SRO3, SRP2, SSL1, STP6, SUC5, SUC7, SUMO1, SVL4, SWEET2, SYD, SYP112, SYP131, SYP52, SYTD, TAF11b, TAPX, TASIR-ARF, TBL11, TBL19, TBL3, TBL43,
TCH4, TDX, TES, TET13, TET14, TFIIB, TGA6, TGA9, TH1, THFS, THH1, THO1, Tic20-IV, TIL, TIM17-1, TMN6, TOC33, TOP1BETA, TPPH, TPR12, TPR13, TPS02, TPS10, TPX1, TPX2,
TRFL1, TRFL4, TRM3, TRM6, TRP1, TRXF1, TRXF2, TSD2, TSO1, TTL4, TUB4, TXND9, TY1, U12, U1A, U2.3, U6-29, UBC29, UBC30, UBP18, UBP1B, UBQ10, UBQ12, UGD2, UGE3,
UGE5, UGT71C4, UGT73C6, UGT73D1, UGT74B1, UGT76C1, UGT76E12, UKL5, ULI3, UMAMIT20, UNE14, UXS3, UXS5, VAG2, VDD, VSP1, VSR5, VSR7, WAK3, WAK5, WHY1, WIH3, WNK5, WOX10, WRKY20,
WRKY25, WRKY26, WRKY75, XBAT34, XGD1, XIC, XIE, XIP1, XRCC2, XRCC3, XTH10, XTH17, XTH18, XTH19, XTH21, XTR6, XYLT, YKT61, YSL2, YUC4, YUC8, ZAT11, ZF2, ZIP4

Family: NAC
Product: NAC domain containing protein 20
GEO sample: GSM1925543
